Organism: Mus musculus
Source: MSigDB 2026.2.Mm, Mammalian Phenotype Ontology

Members (21):
Ampd1 Arg1 Asl Ass1 Btd Car5a Cps1 Gpr4 Hnf1a Mmut Nags Oat Otc Pck1 Rhcg Slc22a5 Slc26a4 Slc38a3 Slc4a4 Slc7a7 Umod

Set: MP_ABNORMAL_AMMONIA_HOMEOSTASIS
anomaly in the processes involved in the maintenance of an internal equilibrium of ammonia in the fluids and tissues
Exact source: MP:0030604
